cellular divalent inorganic cation homeostasis (GO:0072503)
Drosophila melanogaster, FlyEnrichr library GO Biological Process 2018

Set type: genes annotated to a Gene Ontology biological process

Genes (26):
- anne (anne boleyn)
- Catsup (Catecholamines up)
- CG1090 (uncharacterized protein)
- CG12061 (uncharacterized protein)
- CG17167 (uncharacterized protein)
- CG33932 (uncharacterized protein)
- CG45062 (uncharacterized protein)
- CG45063 (uncharacterized protein)
- CG6230 (uncharacterized protein)
- foi (fear-of-intimacy)
- Itpr (Inositol 1,4,5,-trisphosphate receptor)
- MME1 (Mitochondrial Magnesium Exporter 1)
- Nckx30C (Nckx30C)
- Oamb (Octopamine receptor in mushroom bodies)
- PMCA (plasma membrane calcium ATPase)
- SERCA (Sarco/endoplasmic reticulum Ca(2+)-ATPase)
- SPoCk (Secretory Pathway Calcium atpase)
- Stim (Stromal interaction molecule)
- Trpml (Transient receptor potential cation channel, mucolipin)
- up (upheld)
- Zip71B (Zinc/iron regulated transporter-related protein 71B)
- Zip99C (Zinc/iron regulated transporter-related protein 99C)
- ZnT33D (Zinc transporter 33D)
- ZnT35C (Zinc transporter 35C)
- ZnT63C (Zinc transporter 63C)
- zyd (zydeco)
